Disease: ICHAD syndrome
Species: Danio rerio
Database: Alliance of Genome Resources disease annotations
Description: An immune system disease characterized by onset of immunodysregulation, craniofacial anomalies, hearing impairment, athelia, and developmental delay soon after birth or in early infancy that has material basis in heterozygous gain-of-function mutation in the IKZF2 gene on chromosome 2q34. Affected individuals have recurrent, mainly respiratory, infections and may have autoimmune features.
Identifier: DOID:0070796
Synonyms: ICHAD; immunodysregulation, craniofacial anomalies, hearing impairment, athelia, and developmental delay
Parent terms: is a autosomal dominant disease; is a immune system disease; is a Amastia; is a Hearing Loss; is a Developmental Disabilities; is a Craniofacial Abnormalities
Evidence codes: IEA electronic annotation

Associated genes (1):
- ikzf2 (IKAROS family zinc finger 2): implicated via orthology, IEA based on IKZF2 (Hsa)
